ZBTB8OS (Homo sapiens): relations recorded in curated interaction databases

ZBTB8OS interacts with ATP8A2 (BioGRID) [PMID 26344197]; BAG6 (IntAct) [PMID 32814053]; CASP6 (IntAct) [PMID 32814053]; CCK (IntAct) [PMID 32814053]; FAM98B (IntAct/DIP) [PMID 24870230]; FZR1 (BioGRID) [PMID 33306668]; GPANK1 (IntAct/BioGRID) [PMID 32296183]; HIP1 (IntAct) [PMID 32814053]; HNRNPH1 (BioGRID) [PMID 26760575]; HSP90B1 (BioGRID) [PMID 26344197]; KLF11 (IntAct) [PMID 32814053]; LAMP2 (IntAct) [PMID 32814053]; NONO (BioGRID) [PMID 31815296]; NUP58 (IntAct) [PMID 32814053]; PAGE2 (BioGRID) [PMID 33961781]; PRKCH (IntAct/BioGRID) [PMID 20936779]; PRPF40A (IntAct/BioGRID) [PMID 26344197, 32814053]; RAN (IntAct) [PMID 32814053]; RBBP5 (BioGRID) [PMID 26344197]; RDH12 (BioGRID) [PMID 26186194]; RPN2 (BioGRID) [PMID 36168628]; RTCB (IntAct/DIP) [PMID 24870230]; SHMT2 (BioGRID) [PMID 22658674].
ZBTB8OS is affected by manganese(2+) (IntAct) [PMID 14681455, 21311021, 24608264, 24870230].
ZBTB8OS is in a complex with C2orf49 (IntAct) [PMID 14681455, 21311021, 24608264, 24870230]; DDX1 (IntAct) [PMID 14681455, 21311021, 24608264, 24870230]; FAM98A (IntAct) [PMID 14681455, 21311021, 24608264, 24870230]; FAM98B (IntAct) [PMID 14681455, 21311021, 24608264, 24870230]; RTCB (IntAct) [PMID 14681455, 21311021, 24608264, 24870230]; RTRAF (IntAct) [PMID 14681455, 21311021, 24608264, 24870230].